cardiac neural crest cell migration involved in outflow tract morphogenesis (GO:0003253)
Mus musculus, miEAA, GO Annotations indirect mature

microRNAs (16):
- mmu-miR-105
- mmu-miR-124-3p
- mmu-miR-133a-3p
- mmu-miR-1933-3p
- mmu-miR-1a-3p
- mmu-miR-200a-3p
- mmu-miR-301b-3p
- mmu-miR-3074-2-3p
- mmu-miR-324-3p
- mmu-miR-330-5p
- mmu-miR-340-5p
- mmu-miR-363-3p
- mmu-miR-431-5p
- mmu-miR-669e-5p
- mmu-miR-677-5p
- mmu-miR-706
